Organism: Homo sapiens
Source: Gene Ontology annotations
Aspect: biological process
Evidence codes: IBA biological aspect of ancestor

Genes annotated directly (1):
- RNF216 (ring finger protein 216): involved in, IBA

GO term: protein catabolic process, modulating synaptic transmission
Any protein degradation process, occurring at a presynapse, that regulates synaptic transmission.
Identifier: GO:0099546
Parent terms: is a protein catabolic process at synapse
Regulates: regulates chemical synaptic transmission
